# decreased aorta elastin content

Organism: Mus musculus
Source: Mouse Genome Informatics, Mammalian Phenotype annotations of single-gene genotypes

reduction in the physical amount of elastin in the aorta compared to the normal state

Genes whose perturbation gives this phenotype (3):
- Atp7a (ATPase, copper transporting, alpha polypeptide): Atp7a<Mo-blo>/Y PMID:1115218; Atp7a<Mo-blo>/Atp7a<+> PMID:1115218
- Lox (lysyl oxidase): Lox<tm1Ikh>/Lox<tm1Ikh> PMID:12473682
- Eln (elastin): Eln<tm1Dyl>/Eln<+> PMID:9819363; Eln<tm1Dyl>/Eln<+> PMID:14597767

Identifier: MP:0003907
Synonyms: reduced aorta elastin content
Parent terms: is a abnormal aorta elastin content; is a decreased protein level
